Organism: Homo sapiens
Source: Gene Ontology annotations
Aspect: biological process
Further genes annotated only to more specific terms: 595
Evidence codes: IBA biological aspect of ancestor; IDA direct assay; IEA electronic annotation; IMP mutant phenotype; ISS sequence or structural similarity

Genes annotated directly (6):
- ARAP1 (ArfGAP with RhoGAP domain, ankyrin repeat and PH domain 1): involved in, IBA
- CIMAP3 (ciliary microtubule associated protein 3): involved in, ISS; IBA; IEA
- ERMN (ermin): involved in, IDA PMID:20934411; IBA
- LRRK2 (leucine rich repeat kinase 2): involved in, IBA
- MACF1 (microtubule actin crosslinking factor 1): involved in, IEA
- SEMA4D (semaphorin 4D): involved in, IMP PMID:20877282

GO term: regulation of cell projection organization
Any process that modulates the frequency, rate or extent of a process involved in the formation, arrangement of constituent parts, or disassembly of cell projections.
Identifier: GO:0031344
Synonyms: regulation of cell projection organisation
Parent terms: is a regulation of cellular component organization
Regulates: regulates cell projection organization
Child terms with annotated genes: negative regulation of cell projection organization (163); positive regulation of cell projection organization (326); regulation of cell projection assembly (209); regulation of plasma membrane bounded cell projection organization (581); regulation of neuron projection arborization (15)
